queuosine transmembrane transporter activity
Schizosaccharomyces pombe, Gene Ontology annotations

Enables the transfer of queuosine from one side of a membrane to the other according to the reaction: queuosine(out) = queuosine(in).

Identifier: GO:0160286
Parent terms: is a nucleoside transmembrane transporter activity
Aspect: molecular function
Evidence codes: IMP mutant phenotype

Genes annotated directly (1):
- SPOM_SPCC320.08 (transporter): enables, IMP PMID:40526720
